Organism: Aspergillus nidulans FGSC A4
Source: Gene Ontology annotations
Aspect: molecular function
Evidence codes: IBA biological aspect of ancestor

Genes annotated directly (1):
- ANIA_07762 (putative RNA 3'-terminal phosphate cyclase): enables, IBA

GO term: RNA-3'-phosphate cyclase activity
Catalysis of the reaction: ATP + RNA 3'-terminal-phosphate = AMP + diphosphate + RNA terminal-2',3'-cyclic-phosphate.
Identifier: GO:0003963
Parent terms: is a cyclase activity; is a ligase activity, forming phosphoric ester bonds; is a catalytic activity, acting on RNA
